Organism: Homo sapiens
Source: Alliance of Genome Resources disease annotations
Evidence codes: IAGP association of genotype and phenotype; IEP expression pattern

Associated genes (6):
- AKT1 (AKT serine/threonine kinase 1): marker, IEP PMID:22685591
- HLA-A (major histocompatibility complex, class I, A): implicated, IAGP PMID:12543794
- HLA-DQB1 (major histocompatibility complex, class II, DQ beta 1): implicated, IAGP PMID:12543794
- HLA-DRB1 (major histocompatibility complex, class II, DR beta 1): implicated, IAGP PMID:12543794
- MMP13 (matrix metallopeptidase 13): marker, IEP PMID:10027405
- NOS3 (nitric oxide synthase 3): implicated, IAGP PMID:15196865

Further genes annotated to more specific terms (4):
CDC25B, SFN, CDC25C, CDC25A

Disease: vulva cancer
A female reproductive organ cancer that is located in the vulva.
Identifier: DOID:1245
Synonyms: cancer of the vulva; cancer of vulva; Ca vulva; malignant neoplasm of vulva; malignant tumor of vulva; malignant vulvar tumor
Parent terms: is a female reproductive organ cancer; is a Vulvar Neoplasms
Child terms with annotated genes: vulva carcinoma (4)
